# aconitate hydratase activity

Organism: Homo sapiens
Source: Harmonizome dataset GO Molecular Function Annotations 2025
Set type: molecular function
Association: gene-molecular function associations from curated gene annotations
Measurement: association by literature curation

Catalysis of the reaction: citrate = isocitrate. The reaction occurs in two steps: (1) citrate = cis-aconitate + H2O, (2) cis-aconitate + H2O = isocitrate. This reaction is the interconversion of citrate and isocitrate via the labile, enzyme-bound intermediate cis-aconitate. Water is removed from one part of the citrate molecule and added back to a different atom to form isocitrate. (Gene Ontology, GO_0003994)

Genes (3):
ACO1 ACO2 IREB2

Link: http://amigo.geneontology.org/amigo/term/GO:0003994
